ABRACL (Homo sapiens): relations recorded in curated interaction databases

ABRACL interacts with ACP1 (BioGRID) [PMID 26344197]; CNTRL (IntAct/BioGRID) [PMID 26638075]; DCTN1 (IntAct/BioGRID) [PMID 26638075]; RIGI (BioGRID) [PMID 32513696]; RPGRIP1L (IntAct/BioGRID) [PMID 26638075]; SASS6 (IntAct/BioGRID) [PMID 26638075].